# Lnc-HZ08

Organism: Homo sapiens
Source: LncTarD

Positively regulated targets (2):
- CBL (Cbl proto-oncogene): Miscarriage, interact with protein, PI3K/p-AKT/p-P21/CDK2 signaling pathway(-);cell proliferation(-);cell invasion(-);cell migration(-); PMID 33864160
- PIK3CA (phosphatidylinositol-4,5-bisphosphate 3-kinase catalytic subunit alpha): Miscarriage, interact with protein, PI3K/p-AKT/p-P21/CDK2 signaling pathway(-);cell proliferation(-);cell invasion(-);cell migration(-); PMID 33864160
